Organism: Schizosaccharomyces pombe
Source: PomBase single-locus phenotype annotations

Genes whose perturbation gives this phenotype (2):
- sdu1 (PPPDE peptidase family protein): mug67+ (wild_type, Overexpression, Substance quantification) PMID:24313451
- mxr2 (peptide-methionine (R)-S-oxide reductase Mxr2): mxr2+ (wild_type, Overexpression, Substance quantification) PMID:24879348

Phenotype: decreased cellular nitric oxide level during vegetative growth
A cell phenotype observed in the vegetative growth phase of the life cycle in which the amount of nitric oxide measured in a cell is lower than normal.
Identifier: FYPO:0003127
Synonyms: decreased cellular NO level during vegetative growth; reduced cellular nitric oxide level during vegetative growth
Parent terms: is a decreased cellular reactive oxygen species level during vegetative growth; is a altered cellular nitric oxide level
Child terms with annotated genes: decreased cellular nitric oxide level during cellular response to cadmium ion (1)
